Gene list: vascular disease
Species: Homo sapiens
Database: Harmonizome dataset DISEASES Experimental Gene-Disease Association Evidence Scores
Description: A cardiovascular system disease that primarily affects the blood vessels which includes the arteries, veins and capillaries that carry blood to and from the heart. (Human Disease Ontology, DOID_178)
Set type: disease
Association: gene-disease associations by integrating evidence from experimental studies
Measurement: genetic association by data aggregation from genome-wide association and other genetic association studies

Genes (325):
PROCR FGG ABO FGA HLA-DPB2 SLC17A3 F7 F11 CCND3 FGB KCNV2 PLRG1 PROC FAM234A RPL6 MMP3 F12 CSK PLA2G7 ICAM1 ZFPM2 CIMAP1B NPRL3 STXBP5 FGF5
KNG1 BLK TFR2 HK1 SYCE2 RCL1 PRKCE TFRC PDGFD ARHGAP42 ATP2B1 PLG LPA TWIST1 MARCHF8 OR10Z1 THRB HBS1L NT5C2 HFE SLC2A9 LPL PRKAG2 G6PD PSRC1
SH2B3 APOC1 GCKR MTHFR IKZF1 LOC340340 FBXO7 RTCB BCL11A RBM38 EDEM2 FBN1 APOB RP1 CARINH TMPRSS6 RBBP8 NME7 DCHS2 MAX H1-6 ITPKC CHURC1 ADM ZPR1
CCND2 HRG EBF1 IL6R BAG6 HDAC9 MS4A4E RASA2 UMOD FIGN ACOXL HLA-DOB KITLG SYK FCGR2A CD300LF RAB37 NKX2-3 CYP17A1 SOX17 NUDT19 GOSR2 SLC39A8 GUCY1A1 CPLX3
HEYL CBS NRG4 MIA C4BPB DAB2IP TRIM58 PCCB ATP5PO UBE2L3 CDH13 CABCOCO1 MOV10 SMOC1 NINJ2 CNNM2 PLEKHA7 ADRB1 SERPINA1 STARD13 ULK4 F5 DENND4A VMP1 CACNA1C
CCN3 SLC4A7 SLC22A3 OR51V1 PLCE1 CPS1 MYB POC1B PTPRC ENPEP PLCD3 CCDC162P NLRP3 EDNRA SCARB1 RPL21P44 CAPZA1 CACNB2 NPR3 ATXN2 FMR1 RNF213 MAP4 BAZ1B LRRC7
CENPU CETP FES LDLRAD4 NUP205 AGBL1 PABPC5 BOLL COL4A1 LPAL2 SLC17A1 SUPT3H ASB3 CD40 FSTL4 SF3B1 PHACTR1 HECTD4 MECOM TRAFD1 PARP14 ZNF652 TGFBR2 BRAP DAW1
PDYN CASZ1 ZNF831 TNC ANKRD44 STK39 DOCK7 PLCL1 TECRL SLC24A3 APBB1IP ABI2 RAPH1 F8 TMEM212 OSBPL10 PRKCH MED30 NAA25 LIPC EFHB ITGA9 ARHGAP18 GLRX3 SPSB4
IMPA2 AKAP19 MYO16 LDLR APOA5 RGS1 FUT4 COL4A2 DAB1 BARHL2 AP3B2 PRRX1 SLC22A4 NRXN1 DYNC2H1 NAALADL2 RGMA FOXD3 CNTN6 FRY PELI1 NEBL JAKMIP1 NOX5 GALNT17
AP3M2 ABCA1 WDFY4 GPC6 PREX1 GPR83 ZNF536 VPS37A SYNRG ZFHX3 CELSR2 UST ALDH1A2 FTMT ALDH2 PPM1B DLG2 NCKAP5 SLC9A9 MYL12B OTUD7A TSC22D1 MEF2C PCSK2 BET1L
KALRN GPATCH2L CNTNAP5 SUSD1 MSRA KATNAL1 CDK14 KDM4A CNTN4 HS3ST3A1 KIF20B TNR LPAR3 SHLD1 CAMK4 PPP3CA SELP DNAH5 TLE1 ADH1B COLQ MYO1D RNF157 PCGF5 CLPTM1
COL8A1 PRR23E NUMB IQSEC3 MEOX2 GRIA3 EYA4 TMC7 ADAMTS7 IGHV2-70 MICAL3 ADCY8 BMPR1B BTBD1 UTP20 IDI2 ITGA2 IGFBPL1 SYNE1 LPAR1 SV2C SLC2A13 MRPS22 OMA1 EXOC4
FZD8 PPM1L DNAJC21 CRYBG1 PPARGC1A WNT9B PUM3 TBPL2 RPL14P1 GPR137B CIDEA C12orf42 MRPS6 MIA3 SMARCA4 CXCL12 WDR12 MTARC1 RCSD1 CLEC14A TENM1 PPP4R2 LZTS1 SETBP1 LTA
